# binding of sperm to zona pellucida

Organism: Homo sapiens
Source: Harmonizome dataset GO Biological Process Annotations 2015
Set type: biological process

The process in which the sperm binds to the zona pellucida glycoprotein layer of the egg. The process begins with the attachment of the sperm plasma membrane to the zona pellucida and includes attachment of the acrosome inner membrane to the zona pellucida after the acrosomal reaction takes place. (Gene Ontology, GO_0007339)

Genes (36):
- ATP8B3 (ATPase phospholipid transporting 8B3)
- CCT4 (chaperonin containing TCP1 subunit 4)
- GLIPR1L1 (GLIPR1 like 1)
- ZP3 (zona pellucida glycoprotein 3)
- CCT2 (chaperonin containing TCP1 subunit 2)
- ADAM30 (ADAM metallopeptidase domain 30)
- PRSS37 (serine protease 37)
- ZP4 (zona pellucida glycoprotein 4)
- ADAM21 (ADAM metallopeptidase domain 21)
- PCSK4 (proprotein convertase subtilisin/kexin type 4)
- CCT7 (chaperonin containing TCP1 subunit 7)
- OVGP1 (oviductal glycoprotein 1)
- CCT3 (chaperonin containing TCP1 subunit 3)
- ZAN (zonadhesin)
- ADAM20 (ADAM metallopeptidase domain 20)
- TNP2 (transition protein 2)
- H1-6 (H1.6 linker histone, cluster member)
- ARSA (arylsulfatase A)
- ACR (acrosin)
- SPA17 (sperm autoantigenic protein 17)
- ZP2 (zona pellucida glycoprotein 2)
- ADAM2 (ADAM metallopeptidase domain 2)
- CCT5 (chaperonin containing TCP1 subunit 5)
- ZP1 (zona pellucida glycoprotein 1)
- CLGN (calmegin)
- UBAP2L (ubiquitin associated protein 2 like)
- SPAM1 (sperm adhesion molecule 1)
- HSPA1L (heat shock protein family A (Hsp70) member 1 like)
- ZPBP2 (zona pellucida binding protein 2)
- B4GALT1 (beta-1,4-galactosyltransferase 1)
- FETUB (fetuin B)
- CRISP1 (cysteine rich secretory protein 1)
- CCT6A (chaperonin containing TCP1 subunit 6A)
- TCP1 (t-complex 1)
- ZPBP (zona pellucida binding protein)
- CCT8 (chaperonin containing TCP1 subunit 8)

Link: http://amigo.geneontology.org/amigo/term/GO:0007339
